Gene set: Dimethylformamide
Species: Homo sapiens
Database: Harmonizome dataset CTD Gene-Chemical Interactions
Link: http://ctdbase.org/detail.go?type=chem&acc=D004126
Set type: chemical
Association: gene-chemical associations by manual literature curation
Measurement: association by literature curation

Genes (11):
HSP90B1, SULT2A1, TNFSF10, BCL2L1, SULT1A1, EIF2AK3, CYP2E1, PARP1, SULT1A3, HSPA5, CASP3
